Myocardium
Homo sapiens, miEAA, MNDR precursor

microRNAs (416):
hsa-mir-490, hsa-mir-425, hsa-mir-611, hsa-mir-657, hsa-mir-766, hsa-mir-1247, hsa-mir-506, hsa-mir-130a, hsa-mir-616, hsa-mir-590, hsa-mir-378h, hsa-mir-572, hsa-mir-22, hsa-mir-33a, hsa-mir-1258, hsa-mir-193a, hsa-mir-142, hsa-mir-1915, hsa-mir-149, hsa-mir-524, hsa-mir-502, hsa-mir-25, hsa-mir-519b, hsa-mir-2861, hsa-mir-155,
hsa-mir-526b, hsa-mir-567, hsa-mir-18b, hsa-mir-615, hsa-mir-187, hsa-mir-375, hsa-mir-491, hsa-mir-508, hsa-mir-589, hsa-mir-628, hsa-mir-1236, hsa-mir-208b, hsa-mir-186, hsa-mir-492, hsa-mir-34a, hsa-mir-944, hsa-mir-544b, hsa-mir-1256, hsa-mir-33b, hsa-mir-504, hsa-mir-641, hsa-mir-302c, hsa-mir-1323, hsa-mir-378b, hsa-mir-147b,
hsa-mir-3151, hsa-mir-21, hsa-mir-29a, hsa-mir-362, hsa-mir-381, hsa-mir-96, hsa-mir-922, hsa-mir-371a, hsa-mir-527, hsa-mir-552, hsa-mir-661, hsa-mir-517c, hsa-mir-29c, hsa-mir-200a, hsa-mir-520f, hsa-mir-487b, hsa-mir-570, hsa-mir-489, hsa-mir-1179, hsa-mir-1287, hsa-mir-520b, hsa-mir-31, hsa-mir-338, hsa-let-7i, hsa-mir-520e,
hsa-mir-198, hsa-mir-511, hsa-mir-378g, hsa-mir-488, hsa-mir-30b, hsa-mir-557, hsa-mir-324, hsa-mir-455, hsa-mir-518b, hsa-mir-510, hsa-mir-302a, hsa-mir-624, hsa-mir-301b, hsa-mir-301a, hsa-mir-520a, hsa-mir-495, hsa-mir-361, hsa-mir-190a, hsa-mir-1231, hsa-mir-98, hsa-mir-520h, hsa-mir-520d, hsa-mir-622, hsa-mir-146a, hsa-mir-617,
hsa-mir-340, hsa-mir-625, hsa-mir-663b, hsa-mir-744, hsa-mir-4257, hsa-mir-619, hsa-mir-147a, hsa-mir-577, hsa-mir-19a, hsa-mir-659, hsa-mir-544a, hsa-mir-365a, hsa-mir-642a, hsa-mir-411, hsa-mir-223, hsa-mir-27a, hsa-mir-34b, hsa-mir-647, hsa-mir-137, hsa-mir-197, hsa-mir-222, hsa-mir-93, hsa-mir-487a, hsa-mir-193b, hsa-mir-365b,
hsa-mir-517a, hsa-mir-874, hsa-mir-302b, hsa-mir-519d, hsa-mir-1266, hsa-mir-630, hsa-mir-767, hsa-mir-1249, hsa-mir-148b, hsa-mir-1-2, hsa-mir-370, hsa-mir-431, hsa-mir-3196, hsa-mir-765, hsa-mir-1471, hsa-mir-671, hsa-mir-873, hsa-mir-452, hsa-mir-448, hsa-mir-18a, hsa-mir-483, hsa-mir-125a, hsa-mir-451b, hsa-mir-135b, hsa-mir-595,
hsa-mir-646, hsa-mir-632, hsa-mir-302d, hsa-mir-325, hsa-mir-633, hsa-mir-708, hsa-mir-378i, hsa-mir-151a, hsa-mir-342, hsa-mir-612, hsa-mir-1224, hsa-mir-378f, hsa-mir-181d, hsa-mir-610, hsa-mir-34c, hsa-let-7c, hsa-mir-139, hsa-mir-378c, hsa-mir-216a, hsa-mir-185, hsa-mir-298, hsa-mir-374b, hsa-mir-378a, hsa-mir-433, hsa-mir-522,
hsa-mir-484, hsa-mir-593, hsa-mir-205, hsa-mir-2355, hsa-mir-1301, hsa-mir-17, hsa-mir-134, hsa-mir-454, hsa-mir-4306, hsa-mir-339, hsa-mir-204, hsa-mir-602, hsa-mir-15a, hsa-mir-374a, hsa-mir-652, hsa-mir-1271, hsa-let-7e, hsa-mir-1207, hsa-mir-1827, hsa-mir-1909, hsa-mir-20a, hsa-mir-1275, hsa-mir-122, hsa-mir-196b, hsa-mir-938,
hsa-mir-323b, hsa-mir-346, hsa-mir-654, hsa-mir-542, hsa-mir-214, hsa-mir-499a, hsa-mir-423, hsa-mir-1202, hsa-mir-367, hsa-mir-658, hsa-mir-1286, hsa-mir-520g, hsa-mir-592, hsa-mir-182, hsa-mir-1293, hsa-mir-215, hsa-mir-758, hsa-mir-30e, hsa-mir-523, hsa-mir-596, hsa-mir-369, hsa-mir-449a, hsa-mir-152, hsa-mir-638, hsa-mir-300,
hsa-mir-99b, hsa-mir-663a, hsa-mir-106a, hsa-mir-191, hsa-mir-216b, hsa-mir-320e, hsa-mir-574, hsa-mir-212, hsa-mir-200b, hsa-let-7b, hsa-mir-503, hsa-mir-144, hsa-mir-1469, hsa-mir-640, hsa-mir-382, hsa-mir-146b, hsa-mir-127, hsa-mir-650, hsa-mir-507, hsa-mir-564, hsa-mir-410, hsa-mir-582, hsa-mir-429, hsa-mir-769, hsa-mir-498,
hsa-mir-337, hsa-mir-605, hsa-mir-451a, hsa-mir-627, hsa-mir-2110, hsa-mir-208a, hsa-mir-422a, hsa-mir-331, hsa-mir-10a, hsa-mir-323a, hsa-mir-1290, hsa-mir-500a, hsa-mir-1-1, hsa-mir-3940, hsa-mir-660, hsa-mir-23b, hsa-mir-668, hsa-mir-520c, hsa-mir-20b, hsa-mir-551a, hsa-mir-518f, hsa-mir-711, hsa-mir-210, hsa-mir-1245a, hsa-mir-1322,
hsa-mir-583, hsa-mir-608, hsa-mir-154, hsa-mir-424, hsa-mir-629, hsa-mir-378e, hsa-mir-569, hsa-mir-384, hsa-mir-450b, hsa-mir-519e, hsa-mir-376c, hsa-mir-571, hsa-mir-548c, hsa-mir-32, hsa-mir-330, hsa-mir-195, hsa-mir-505, hsa-mir-200c, hsa-mir-199b, hsa-mir-302f, hsa-mir-1260a, hsa-mir-525, hsa-mir-1183, hsa-mir-3148, hsa-mir-1234,
hsa-mir-150, hsa-mir-942, hsa-mir-591, hsa-mir-548b, hsa-mir-372, hsa-mir-409, hsa-mir-151b, hsa-let-7g, hsa-mir-143, hsa-mir-136, hsa-mir-614, hsa-mir-373, hsa-mir-584, hsa-mir-148a, hsa-mir-296, hsa-mir-379, hsa-mir-3163, hsa-mir-95, hsa-mir-449b, hsa-mir-130b, hsa-mir-598, hsa-mir-539, hsa-mir-518e, hsa-mir-501, hsa-mir-500b,
hsa-mir-1297, hsa-mir-23a, hsa-mir-637, hsa-mir-188, hsa-mir-190b, hsa-mir-636, hsa-mir-648, hsa-mir-513c, hsa-mir-601, hsa-mir-221, hsa-mir-320a, hsa-mir-363, hsa-mir-518c, hsa-mir-885, hsa-mir-1305, hsa-mir-184, hsa-mir-335, hsa-mir-326, hsa-mir-376b, hsa-mir-935, hsa-mir-1228, hsa-mir-432, hsa-mir-1296, hsa-mir-107, hsa-mir-760,
hsa-mir-224, hsa-mir-299, hsa-mir-635, hsa-mir-183, hsa-mir-377, hsa-mir-1273c, hsa-mir-575, hsa-mir-513b, hsa-mir-30a, hsa-mir-328, hsa-mir-10b, hsa-mir-485, hsa-mir-3186, hsa-let-7d, hsa-mir-132, hsa-mir-599, hsa-mir-494, hsa-mir-421, hsa-mir-497, hsa-mir-621, hsa-mir-145, hsa-mir-449c, hsa-mir-1181, hsa-mir-202, hsa-mir-655,
hsa-mir-642b, hsa-mir-662, hsa-mir-141, hsa-mir-600, hsa-mir-1299, hsa-mir-100, hsa-mir-718, hsa-mir-493, hsa-mir-106b, hsa-mir-140, hsa-mir-1229, hsa-mir-15b, hsa-mir-126, hsa-mir-27b, hsa-mir-603, hsa-mir-1245b, hsa-mir-383, hsa-mir-99a, hsa-mir-181c, hsa-mir-933, hsa-mir-302e, hsa-mir-532, hsa-mir-192, hsa-mir-217, hsa-mir-297,
hsa-mir-1246, hsa-mir-561, hsa-mir-26b, hsa-mir-211, hsa-mir-30d, hsa-mir-1227, hsa-mir-675, hsa-mir-345, hsa-mir-499b, hsa-mir-1303, hsa-mir-206, hsa-mir-92b, hsa-mir-519c, hsa-mir-1180, hsa-mir-28, hsa-mir-545
